phosphatidic acid metabolic process
Macaca mulatta, Gene Ontology annotations

The chemical reactions and pathways involving phosphatidic acid, any derivative of glycerol phosphate in which both the remaining hydroxyl groups of the glycerol moiety are esterified with fatty acids.

Identifier: GO:0046473
Synonyms: phosphatidic acid metabolism
Parent terms: is a glycerophospholipid metabolic process
Child terms with annotated genes: phosphatidic acid biosynthetic process (21)
Aspect: biological process
Evidence codes: IEA electronic annotation

Genes annotated directly: involved in, IEA (5):
PLA2G2A PLA2G3 LOC717517 DGKH DGKD

Further genes annotated to more specific terms (19):
- ABHD4 (abhydrolase domain containing 4, N-acyl phospholipase B)
- ABHD5 (abhydrolase domain containing 5, lysophosphatidic acid acyltransferase)
- ABHD8 (abhydrolase domain containing 8)
- AGPAT1 (1-acylglycerol-3-phosphate O-acyltransferase 1)
- AGPAT2 (1-acylglycerol-3-phosphate O-acyltransferase 2)
- DGKA (diacylglycerol kinase alpha)
- DGKB (diacylglycerol kinase beta)
- DGKE (diacylglycerol kinase epsilon)
- DGKG (diacylglycerol kinase gamma)
- DGKI (diacylglycerol kinase iota)
- DGKK (diacylglycerol kinase kappa)
- DGKQ (diacylglycerol kinase theta)
- DGKZ (diacylglycerol kinase zeta)
- LIPH (lipase H)
- LIPI (lipase I)
- PLD1 (phospholipase D1)
- PLD2 (phospholipase D2)
- PNPLA3 (patatin like phospholipase domain containing 3)
- TMEM41A (transmembrane protein 41A)
